# oxidative phosphorylation

Organism: Aspergillus nidulans FGSC A4
Source: Gene Ontology annotations
Aspect: biological process
Evidence codes: IEA electronic annotation

The phosphorylation of ADP to ATP that accompanies the oxidation of a metabolite through the operation of the respiratory chain. Oxidation of compounds establishes a proton gradient across the membrane, providing the energy for ATP synthesis.

Genes annotated directly: involved in, IEA (4):
ANIA_10553, ANIA_08118, ANIA_11347, ANID_20014

Further genes annotated to more specific terms (39):
ANIA_00357, ANIA_00896, ANIA_00943, ANIA_01063, ANIA_02315, ANIA_02316, ANIA_02414, ANIA_02916, ANIA_03467, ANIA_03922, ANIA_04164, ANIA_04288, ANIA_04388, ANIA_05597, ANIA_05670, ANIA_05703, ANIA_05969, ANIA_06077, ANIA_06287, ANIA_07500, ANIA_07629, ANIA_08273, ANIA_08793, ANIA_10585, ANIA_11303,
ANIA_11499, ANID_20000, ANID_20001, ANID_20002, ANID_20005, ANID_20007, ANID_20008, ANID_20012, ANID_20018, ANID_20019, cox5b, cycA, lbsA, rip1

Identifier: GO:0006119
Synonyms: respiratory-chain phosphorylation
Parent terms: is a aerobic respiration
Child terms with annotated genes: aerobic electron transport chain (36); ATP synthesis coupled electron transport (36); proton motive force-driven mitochondrial ATP synthesis (5)
